Organism: Rattus norvegicus
Source: Alliance of Genome Resources disease annotations
Evidence codes: IEA electronic annotation

Associated genes (1):
- Lrp5 (LDL receptor related protein 5): implicated via orthology, IEA based on LRP5 (Hsa)

Disease: polycystic liver disease 4
A liver disease characterized by adult-onset of liver cysts arising from the bile duct epithelium that has material basis in heterozygous mutation in the LRP5 gene on chromosome 11q13.
Identifier: DOID:0060977
Synonyms: PCLD4; polycystic liver disease 4 with or without kidney cysts
Parent terms: is a polycystic liver disease
